Curated Gene Ontology annotations of one organism
Evidence codes: ISS sequence or structural similarity

NADH dehydrogenase (ubiquinone) activity (molecular function, GO:0008137)
- MT-ND3 (NADH-ubiquinone oxidoreductase chain 3): enables, ISS

mitochondrial electron transport, NADH to ubiquinone (biological process, GO:0006120)
- MT-ND3: involved in, ISS

mitochondrial inner membrane (cellular component, GO:0005743)
- MT-ND3: located in, ISS

Organism: Sigmodon ochrognathus
